PMC7825356-8844261.f3.docx-53-SPEN SPEN
Homo sapiens, Enrichr library Rummagene transcription factors

Study: PMC7825356
Set type: gene sets mined from supplementary tables of open-access papers
Resource: https://rummagene.com/

Genes (53):
ACSL1, ANKRD37, BRD9, CASP3, CCDC110, CENPU, CEP72, CFAP97, CLPTM1L, CYP4V2, ENPP6, EXOC3, F11, FAM149A, FAT1, FRG1, FRG2, FRG2B, FRG2C, HELT, ING2, IRF2, IRX2, IRX4, KLKB1,
LPCAT1, LRP2BP, LRRC14B, MRPL36, NKD2, PDCD6, PDLIM3, PRIMPOL, RWDD4, SDHA, SLC12A7, SLC25A4, SLC6A19, SLC6A3, SLC9A3, SNX25, SORBS2, STOX2, TERT, TLR3, TRAPPC11, TRIML1, TRIML2, UFSP2, ZBTB17,
ZDHHC11, ZDHHC11B, ZFP42
